microRNA set: Usp38
Species: Mus musculus
Database: miEAA, miRTarBase mature

microRNAs (1):
- mmu-miR-362-5p
